Organism: Homo sapiens
Source: Enrichr library Rummagene signatures
Set type: gene sets mined from supplementary tables of open-access papers
Resource: https://rummagene.com/

Labelled up (184):
TIAM1, BMAL2, RAB27B, FAM167A, TBX15, NDNF, APOBEC3F, CAVIN4, NRK, IL17RD, GALNT3, GDF5, RGCC, TENM3, LGR4, STAT4, CHST5, ADGRL4, PLXNB3, ENPP1, IL27RA, CNTNAP2, MOXD1, B4GALT6, SKA3,
CYYR1, PITX1, TEC, HACD4, NRP2, EVI2A, SH2D5, GAS6, BACH2, SCD, KCNMA1, CDCA7, LAMA1, QPCT, TP63, PDPN, KCNS3, PTPRN, SLC1A3, DCHS1, RUNX3, SLC16A9, THEMIS2, GSAP, AFF2,
RNF125, CHST6, GAS1, BCL2, GTSE1, SULF2, ARHGAP22, CRISPLD1, PRDM1, RFX8, KIF14, ITGB2, FRMD4B, TNIK, DLX6, CELSR1, BAALC, APOBEC3D, CNTN3, CADM1, HAPLN1, PTPRD, ST8SIA1, FAM89A, PDZD2,
NEK2, DYNC1I1, TBC1D4, HS3ST3A1, RGS17, PDGFC, STARD8, RAC2, CYRIA, MME, RUBCNL, TROAP, MET, DLGAP5, KIF20B, MYPN, MMP17, PTN, KRT19, MX1, E2F8, RHBDF2, NCKAP5, ATP8A1, GPAT2,
KCNJ2, SOX6, MAFB, HMMR, LRRN1, OSBP2, MCAM, APOBEC3H, LPXN, EFNA5, TMEM150C, SLC1A2, DUOX1, B3GNT5, GPR39, FGD5, APOBEC3G, EYA2, POU2F2, HAS2, WNT16, STC2, TTLL7, CDCP1, STK26,
ROR2, NRIP3, ERG, CRISPLD2, GPR158, IRF6, BDKRB1, APOBEC3B, PTPN3, PLCD4, CFAP251, WNT5B, NETO2, SPTBN5, STRIP2, HOXB2, ELFN1, EPGN, MX2, TOX2, VSNL1, COL13A1, LAMA3, ITGA10, CTHRC1,
CDK15, NALF1, NUF2, SLC14A1, LYPD1, APOLD1, PAIP2B, MND1, GPR85, GPR68, BMPER, COL11A1, LDHD, ODAD2, GDNF, MMP16, SYT7, TMEM132A, CADPS, GALNT6, NCAM1, DLX5, S1PR1, SIGLEC15, NOG,
DPP4, IRX5, FHIP1A, COLEC12, LRRC15, SHROOM2, EPHA4, STX1B, FHAD1

Set: PMC7723972-Table 4.XLSX-Down In Mx Up In Md-Unnamed 0
Study: PMC7723972
